ZNF711 (ZFX family zinc finger ZNF711)
Homo sapiens, ChEA3 tissue library, heart

Content: genes co-expressed with the factor in samples of this tissue

Co-expressed genes (299):
CCP110, PHF14, NSMCE4A, LBR, GTF3C4, TEX15, BEND5, TSEN2, OSBPL11, ZNF70, FAM133B, KLHL12, SYT17, GSR, STAG3L3, H3P36, AC025750.5, H2BP6, RP11-613F7.1, THAP6, PRR22, AC007969.5, GGH, SLF2, PTPN4,
NAA25, RNF215, GMEB1, PSMG1, MRPL19, RBM14, WDR33, LAYN, EARS2, FBXO6, AGO2, APOL6, PARD3, CDK12, CYBC1, ZNF839, NAIP, DENND4A, FAR1, SPTLC3, SREK1, PRKACB, GPATCH1, TMED4, SHANK1,
FNBP4, TBKBP1, DIP2C, MTHFD1, SRSF9, SF3A1, ACBD5, GJC1, UBE2J1, DUXAP9, SSB, PDE4B, JADE1, RLIM, STAG2, MYBBP1A, CTDSPL, RAB10, NAA50, DGKZ, CSNK1E, WLS, MGA, CBX3, DCP2,
HNRNPAB, ENTPD1, EIF3M, ZNF800, TNRC18, FAM78A, PSMB1, SF3B3, ORAI2, NAPA, RAPGEF1, NPEPPS, TRIO, CNOT12, RPS11, ZNF638, EIF4A1, RPL17, FERMT3, DAG1, PRRC2B, PDIA4, PHB2, IMMT, TAX1BP1,
ERICH3, HNRNPK, C3orf62, SEPTIN2, RAB27B, RPSA, RPS7, RPL13A, BLTP3A, NPM1P17, CCAR1, RAC1, UQCR11, ANLN, TOP2A, ASPM, UBAP2L, N4BP2, RPS3A, RPL27A, ERBB4, FRAS1, FAM111B, TIA1, ARL5B,
IL17RD, KIF14, FREM1, KIF20A, WDR76, CENPE, DEPDC1, TTK, ARHGAP11A, MSH2, BMP5, BRIP1, NPM1P14, PRLR, TET1, CENPF, KIF18A, TMSB15A, CCDC14, ESCO2, KIF15, NUP62CL, SACK1B, KIF20B, FRMD4B,
MMP16, ROBO2, CDC7, GAS2L3, SCML2, PLK4, NXPH2, MIS18BP1, EZH2, HINT3, KIF23, CNTRL, BUB1, CPD, CDK1, PCDH20, CSRNP3, TOP2B, NUF2, ATP5PB, CTTNBP2, RP11-255H23.2, BUB1B, PURG, FANCI,
ZNF521, GABRB2, NUCLEOLIN, RP11-575G13.2, RP11-119F7.3, RP11-365D23.2, PBX1, DTL, TRIM36, SEMA6D, TMPO, NCAPG, PANK3, TRIM24, FANCL, DLGAP5, MBTD1, BARD1, RANBP17, PTBP2, LRATD2, CENPI, FIGNL1, NACA, E2F2,
KLHL13, DNAJC6, KCNQ3, CDK6, QSER1, CKAP2L, ZNF681, CGNL1, PBK, SFRP1, FZD3, DGKI, CFAP221, CEP57, HNRNPA2B1, ZNF678, CTNNB1, CENPK, SMARCAD1, SOX11, CCDC138, ARHGAP42, RTKN2, ZNF300, MATCAP2,
ZNF660, RPL21P43, TBX20, SLFN13, CIP2A, KLHL23, FOLH1, H1-3, ADGRL3, RPL4, LGR4, RPL28, SOX5, ASXL3, KDM6A, OPCML, RACGAP1, REST, PRND, RP11-415I12.2, RBBP8, MPHOSPH9, RP11-728L1.1, CCNA2, SLF1,
SMC4, ZGRF1, MKI67, ARHGAP19, CTPS2, RBL1, MIB1, ECT2, FIGN, ZNF334, ADAM22, ATP8A2, DNMT3A, MSH6, ZNF214, ZNF418, FREM2, PRC1, POLE2, CPSF6, ZNF33B, FAT3, C4orf46, NREP, FBXO5,
USP51, FUBP1, POLA1, CCDC88A, UNC5C, ZBTB34, ERC2, ZNF254, COL6A6, XRCC2, LMNB1, EIF4G2, MTF2, USP1, FGF13, SAMM50P1, PTPRD, RP11-831F12.3, TMEM163, RFX3, ZNF726, SMC3, JMJD1C, CDCA7
